Prolactin regulation of apoptosis
Homo sapiens, Enrichr library BioPlanet 2019

Set type: genes taking part in a curated pathway
Resource: https://tripod.nih.gov/bioplanet/

Genes (118):
ABCG2, AKAP9, ALDH1A3, ALDH7A1, ANGPT1, ANK3, AREG, ARSG, BACH2, BCAR4, BCL2, BCL3, BCL6, BHLHA15, BRCA1, CA13, CCND1, CCT2, CEBPB, CHIT1, CISH, CITED4, CLDN1, CLIC6, CMPK1,
CRH, CXCR3, DCTN3, DUSP4, DUSP6, EEF1A1, EFNA1, EGLN3, EGR1, ENTR1, F12, FBXO32, FNDC3A, FTH1, GBP1, GBP3, GET4, GLIPR1, HAX1, HMOX1, HNRNPA1, HSP90AA1, HSP90AB1, HSPA5, IER3,
IGF1, IGF2, IRF1, KLF6, KLF9, KLHL24, LANCL1, LDHB, LMCD1, LRIG3, MAFF, MAP3K5, MATN2, MID1IP1, MRPL40, MT-ND4, MYB, MYL12B, N4BP2L2, NABP1, NOG, NOS2, NUP93, OXA1L, PCMTD1,
PHLDA1, PHLDA2, PPRC1, PSMA4, PSMD2, PTHLH, RAB7B, RALGPS2, RBX1, RUNX2, SF3B4, SH3RF2, SHANK2, SHISA2, SLC16A9, SLC2A13, SLC66A2, SMARCE1, SNORA9, SOCS2, SOCS3, SOCS7, SPRED1, SRRM2, SSBP1,
SSR3, TBK1, TENM2, TM9SF2, TMBIM6, TMC5, TMEM106A, TNFRSF11A, TNIK, TNS4, TP63, TRIB1, UBTD1, UQCRH, VPS29, VPS37D, WT1, ZSCAN26
